neuropeptide receptor binding (GO:0071855)
Caenorhabditis elegans, WormEnrichr library GO Molecular Function GeneRIF

Set type: genes linked to the term through PubMed papers that mention both

Genes (14):
glb-33, osm-9, dop-1, glb-5, srh-234, npr-6, nlp-12, fshr-1, ocr-2, unc-31, npr-3, npr-2, npr-1, unc-73
